Organism: Drosophila melanogaster
Source: Alliance of Genome Resources disease annotations
Evidence codes: IEA electronic annotation

Associated genes (1):
- Nmdar1 (NMDA receptor 1): implicated via orthology, IEA based on GRIN1 (Hsa)

Disease: developmental and epileptic encephalopathy 101
A developmental and epileptic encephalopathy characterized by early infantile epileptic encephalopathy and severe global developmental delay that has material basis in homozygous mutation in the GRIN1 gene on chromosome 9q34.
Identifier: DOID:0070387
Synonyms: DEE101; early infantile epileptic encephalopathy 101
Parent terms: is a autosomal recessive disease; is a developmental and epileptic encephalopathy
